# positive regulation of cytokinesis

Organism: Rattus norvegicus
Source: Gene Ontology annotations
Aspect: biological process
Evidence codes: IBA biological aspect of ancestor; IEA electronic annotation; IMP mutant phenotype; ISO sequence orthology; ISS sequence or structural similarity

Any process that activates or increases the frequency, rate or extent of the division of the cytoplasm of a cell, and its separation into two daughter cells.

Genes annotated directly (8):
- Cdc14a (cell division cycle 14A): involved in, IBA
- Igf1r (insulin-like growth factor 1 receptor): involved in, IMP PMID:19507001
- Cenpv (centromere protein V): involved in, IBA; IEA; ISO
- Kif3b (kinesin family member 3B): involved in, IMP PMID:14709720
- Chmp3 (charged multivesicular body protein 3): involved in, IMP PMID:18076377
- Cul3 (cullin 3): involved in, ISS; IEA; ISO
- Aurkb (aurora kinase B): involved in, ISS; IEA; ISO
- Map10 (microtubule-associated protein 10): involved in, ISS; IBA; ISO

Genes annotated directly: involved in, ISO (14):
- Cdc25b (cell division cycle 25B)
- Cit (citron rho-interacting serine/threonine kinase)
- Cxcr5 (C-X-C motif chemokine receptor 5)
- Drd3 (dopamine receptor D3)
- Gipc1 (GIPC PDZ domain containing family, member 1)
- Kif23 (kinesin family member 23)
- Mrgprx2 (MAS related GPR family member X2)
- Opn1mw (opsin 1, medium wave sensitive)
- Or1a1b (olfactory receptor family 1 subfamily A member 1B)
- Racgap1 (Rac GTPase-activating protein 1)
- Rxfp3 (relaxin family peptide receptor 3)
- Spast (spastin)
- Sstr5 (somatostatin receptor 5)
- Tas2r121 (taste receptor, type 2, member 121)

Genes annotated directly: involved in, IEA; ISO (8):
Pkp4 Cspp1 Drd2 Kif14 Ect2 Cdc6 Tas1r2 Kif20b

Genes annotated directly: involved in, ISS; ISO (4):
Prkce Rhoa Cdc42 Pkn2

Further genes annotated to more specific terms (8):
Arf6, Exoc7, Nme4, Nup62, Poldip2, Rab11a, Rab11fip3, Wnk1

Identifier: GO:0032467
Synonyms: up regulation of cytokinesis; up-regulation of cytokinesis; upregulation of cytokinesis
Parent terms: is a regulation of cytokinesis; is a positive regulation of cell division; is a positive regulation of cell cycle process
Regulates: positively regulates cytokinesis
Child terms with annotated genes: positive regulation of mitotic cytokinesis (10)
